# Human papillomavirus type 38b E7 protein (gene: E7)

Organism: Homo sapiens
Source: Enrichr library Virus-Host PPI P-HIPSTer 2020
Set type: human proteins that interact, or are predicted to interact, with a virus or viral protein
Resource: http://phipster.org/

Genes (31):
ADRB2 ARHGEF4 BRCA1 DPPA5 EGFR ELAVL1 FN1 GRB2 HLA-DMA HNRNPK MCM2 MSN PCBP1 PCBP2 PFAS RAD23B RB1 RBL1 RBL2 SMAD3 SQSTM1 SRC STAT1 STAT3 SUMO1
SUMO2 TARS1 UBC UBD VARS1 VCAM1
